# amyotrophic lateral sclerosis type 25

Organism: Homo sapiens
Source: Rat Genome Database disease ontology annotations
Evidence codes: IAGP association of genotype and phenotype

An amyotrophic lateral sclerosis that is characterized by rapidly progressive muscle weakness and death due to respiratory failure and that has material basis in heterozygous mutation in the KIF5A gene on chromosome 12q13. ALS25 may have a lower median age at onset (46.5 years) and longer median survival (10 years) than that found in epidemiologic studies (62.5 years and 20 to 30 months, respectively).

Genes annotated directly (1):
- KIF5A (kinesin family member 5A): IAGP from ClinVar; IAGP from OMIM; IAGP from ClinVar PMID:17576681; 2 more

Identifier: DOID:0081379
Synonyms: ALS25; amyotrophic lateral sclerosis 25; KIF5A-related amyotrophic lateral sclerosis
Parent terms: is a autosomal dominant disease; is a amyotrophic lateral sclerosis
